Organism: Candida parapsilosis CDC317
Source: Gene Ontology annotations
Aspect: molecular function
Evidence codes: IEA electronic annotation

Genes annotated directly (1):
- CPR-C1: enables, IEA

GO term: indole-3-acetaldehyde reductase (NADPH) activity
Catalysis of the reaction: indole-3-ethanol + NADP+ = (indol-3-yl)acetaldehyde + H+ + NADPH.
Identifier: GO:0047019
Parent terms: is a oxidoreductase activity, acting on the CH-OH group of donors, NAD or NADP as acceptor
